iModulon: Efflux Pump iModulon
Species: Escherichia coli K-12 MG1655
Database: iModulonDB, dataset modulome
Function: Multidrug/spermidine efflux pump
Category: Resistance
Method: independent component analysis of an RNA expression compendium
Expression variance explained: 0.12%

Member genes:
- mdtI (b1599): multidrug/spermidine efflux pump membrane subunit MdtI [Inorganic ion transport and metabolism]
- mdtJ (b1600): multidrug/spermidine efflux pump membrane subunit MdtJ [Inorganic ion transport and metabolism]
